# GOBP_CALCINEURIN_MEDIATED_SIGNALING

Organism: Homo sapiens
Source: MSigDB 2026.2.Hs, GO biological process

calcineurin-mediated signaling

Members (49):
- ACTN3 (actinin alpha 3)
- ADGRB2 (adhesion G protein-coupled receptor B2)
- AKAP5 (A-kinase anchoring protein 5)
- AKAP6 (A-kinase anchoring protein 6)
- ATP2B4 (ATPase plasma membrane Ca2+ transporting 4)
- C10orf71 (chromosome 10 open reading frame 71)
- CALM1 (calmodulin 1)
- CALM2 (calmodulin 2)
- CALM3 (calmodulin 3)
- CALML3 (calmodulin like 3)
- CAMTA1 (calmodulin binding transcription activator 1)
- CHERP (calcium homeostasis endoplasmic reticulum protein)
- CHP1 (calcineurin like EF-hand protein 1)
- CHP2 (calcineurin like EF-hand protein 2)
- CIB1 (calcium and integrin binding 1)
- CLEC7A (C-type lectin domain containing 7A)
- DYRK2 (dual specificity tyrosine phosphorylation regulated kinase 2)
- EFHB (EF-hand domain family member B)
- FHL2 (four and a half LIM domains 2)
- GSK3B (glycogen synthase kinase 3 beta)
- HOMER2 (homer scaffold protein 2)
- HOMER3 (homer scaffold protein 3)
- IGF1 (insulin like growth factor 1)
- LACRT (lacritin)
- LMCD1 (LIM and cysteine rich domains 1)
- MYOZ1 (myozenin 1)
- MYOZ2 (myozenin 2)
- NFAM1 (NFAT activating protein with ITAM motif 1)
- NFAT5 (nuclear factor of activated T cells 5)
- NFATC1 (nuclear factor of activated T cells 1)
- NFATC2 (nuclear factor of activated T cells 2)
- NFATC3 (nuclear factor of activated T cells 3)
- NFATC4 (nuclear factor of activated T cells 4)
- NR5A1 (nuclear receptor subfamily 5 group A member 1)
- NR5A2 (nuclear receptor subfamily 5 group A member 2)
- ORAI1 (ORAI calcium release-activated calcium modulator 1)
- PLCG2 (phospholipase C gamma 2)
- PPP3CA (protein phosphatase 3 catalytic subunit alpha)
- PPP3CB (protein phosphatase 3 catalytic subunit beta)
- PPP3CC (protein phosphatase 3 catalytic subunit gamma)
- PPP3R1 (protein phosphatase 3 regulatory subunit B, alpha)
- PPP3R2 (protein phosphatase 3 regulatory subunit B, beta)
- PRNP (prion protein (Kanno blood group))
- PTBP1 (polypyrimidine tract binding protein 1)
- RCAN1 (regulator of calcineurin 1)
- SLC8A2 (solute carrier family 8 member A2)
- SLC9A1 (solute carrier family 9 member A1)
- SPPL3 (signal peptide peptidase like 3)
- TNF (tumor necrosis factor)

Exact source: GO:0097720
